CTD Gene-Disease Associations
Organism: Homo sapiens
Source: Harmonizome
Disease-gene interactions from manually curated literature

Exocrine Pancreatic Insufficiency, Dyserythropoietic Anemia, and Calvarial Hyperostosis: COX4I2
Stuttering, Familial Persistent 2: STUT2
Pick Disease of the Brain: MAPT, PSEN1
Bothnia Retinal Dystrophy: RLBP1
  OMIM mapping confirmed by DO. [SN]. (Human Disease Ontology, DOID_0050683)
Charcot-Marie-Tooth disease, Type 2H: CMT2H
Cardiomyopathy, Dilated, 1BB: DSG2
EPILEPSY, FAMILIAL TEMPORAL LOBE, 2: ETL2
Anauxetic dysplasia: RMRP
  OMIM mapping confirmed by DO. [SN]. (Human Disease Ontology, DOID_0050640)
DEAFNESS, NONSYNDROMIC, MODIFIER 1: METTL13
Melanoma, Cutaneous Malignant: MITF, CDKN2A
Dyskeratosis Congenita, Autosomal Dominant: TERC, TERT, TINF2
Pelvic Organ Prolapse: LAMC1, PVOP1, PVOP2
  Abnormal descent of a pelvic organ resulting in the protrusion of the organ beyond its normal anatomical confines. (Experimental Factor Ontology, EFO_0004710)
Pituitary Hormone Deficiency, Combined, 4: LHX4
Filaminopathy, autosomal dominant: FLNC
Deafness, Autosomal Recessive 5: DFNB5
Xeroderma Pigmentosum, Complementation Group E: DDB2
  Xeroderma pigmentosum complementation group E (XPE) is an extremely rare subtype of xeroderma pigmentosum (XP; see this term), a rare photodermatosis predisposing to skin cancers. (Orphanet Rare Disease Ontology, Orphanet_276261)
Cerebral hemorrhage with amyloidosis, hereditary, Dutch type: APP
Lecithin Acyltransferase Deficiency: LCAT
  OMIM mapping confirmed by DO. [SN]. (Human Disease Ontology, DOID_1391)
OSTEOCHONDRITIS DISSECANS, SHORT STATURE, AND EARLY-ONSET OSTEOARTHRITIS: ACAN
Orofacial Cleft 2: OFC2
Deafness, Autosomal Dominant 21: RIPOR2
Ectodermal dysplasia, hypohidrotic, with immune deficiency: IKBKG
Malignant hyperthermia susceptibility type 5: CACNA1S
Factor 8 deficiency, acquired: F8
Breast Diseases: TP63, F2, F7
NADH cytochrome B5 reductase deficiency: CYB5R3
Mental Retardation, Fra12a Type: DIP2B, FRA12A
Gastric Antral Vascular Ectasia: CTC1
Adenosine monophosphate deaminase deficiency: AMPD1
Soft Tissue Neoplasms: BCL2, TNF, CSF3, MDM2
